# wound healing, spreading of epidermal cells

Organism: Drosophila melanogaster
Source: Gene Ontology annotations
Aspect: biological process
Evidence codes: IGI genetic interaction; IMP mutant phenotype

The migration of an epidermal cell along or through a wound gap that contributes to the reestablishment of a continuous epidermis.

Genes annotated directly (10):
- SCAR (SCAR): involved in, IMP PMID:39453414
- Pvr (PDGF- and VEGF-receptor related): involved in, IMP PMID:19646875; IGI with Pvr PMID:34751396
- mask (multiple ankyrin repeats single KH domain): involved in, IGI with Pvr PMID:34751396
- Arp3 (Actin-related protein 3): involved in, IMP PMID:39453414
- Arp2 (Actin-related protein 2): involved in, IMP PMID:39453414
- Pvf1 (PDGF- and VEGF-related factor 1): involved in, IMP PMID:19646875
- CkIalpha (Casein kinase Ialpha): involved in, IGI with Pvr PMID:34751396
- bsk (basket): involved in, IMP PMID:15269788
- lic (licorne): involved in, IGI with Pvr PMID:34751396
- Ras85D (Ras oncogene at 85D): involved in, IGI with Pvr PMID:34751396

Identifier: GO:0035313
Parent terms: is a wound healing, spreading of cells
